Organism: Arabidopsis thaliana
Source: Plant Cistrome DAP-seq (O'Malley et al. 2016)
Assay: DAP-seq on native, methylated leaf genomic DNA
Peaks: 844
Target rule: peak summit from 1,000 bp upstream to 200 bp downstream of the gene start

Genes with a peak near their start (344):
AAPT2, ABCG25, ABO3, ADS2, AFP1, AGK2, AGP21, ANK1, AT1G02320, AT1G02710, AT1G08230, AT1G13607, AT1G13680, AT1G14040, AT1G15060, AT1G17310, AT1G17330, AT1G19000, AT1G19450, AT1G20735, AT1G22410, AT1G23340, AT1G24210, AT1G24650, AT1G26796,
AT1G30820, AT1G31130, AT1G32260, AT1G32740, AT1G34575, AT1G43900, AT1G47317, AT1G47485, AT1G48490, AT1G49050, AT1G51030, AT1G51310, AT1G51320, AT1G53035, AT1G56220, AT1G56415, AT1G57600, AT1G57700, AT1G57760, AT1G58265, AT1G58280, AT1G61660, AT1G64830, AT1G64840, AT1G65000,
AT1G65720, AT1G67300, AT1G70770, AT1G77525, AT1G78480, AT1G80400, AT2G01023, AT2G01050, AT2G01690, AT2G01970, AT2G03370, AT2G03380, AT2G04034, AT2G05410, AT2G05590, AT2G05830, AT2G05914, AT2G07687, AT2G08986, AT2G10965, AT2G12905, AT2G14440, AT2G14710, AT2G14846, AT2G15292,
AT2G15555, AT2G16050, AT2G16230, AT2G16240, AT2G16245, AT2G17000, AT2G17850, AT2G17880, AT2G18890, AT2G18980, AT2G19090, AT2G20100, AT2G22420, AT2G23210, AT2G23230, AT2G24960, AT2G25770, AT2G28330, AT2G28370, AT2G30120, AT2G31370, AT2G31940, AT2G32600, AT2G35155, AT2G35250,
AT2G35260, AT2G36540, AT2G40230, AT2G40560, AT2G40570, AT2G42100, AT2G45780, AT3G09405, AT3G12830, AT3G13370, AT3G13590, AT3G17430, AT3G20490, AT3G21170, AT3G22710, AT3G24780, AT3G25210, AT3G25680, AT3G26000, AT3G26050, AT3G27680, AT3G28690, AT3G28830, AT3G29720, AT3G31430,
AT3G44060, AT3G44150, AT3G47910, AT3G47920, AT3G49210, AT3G51210, AT3G51440, AT3G59470, AT4G00390, AT4G00420, AT4G00755, AT4G01580, AT4G02310, AT4G03420, AT4G04957, AT4G04985, AT4G08151, AT4G09170, AT4G09690, AT4G10390, AT4G10910, AT4G11290, AT4G11810, AT4G15120, AT4G15990,
AT4G17790, AT4G18260, AT4G19220, AT4G20200, AT4G21060, AT4G21250, AT4G22214, AT4G26630, AT4G31895, AT4G32285, AT4G36510, AT4G36590, AT4G36600, AT4G38495, AT5G02615, AT5G03345, AT5G05090, AT5G09460, AT5G09461, AT5G09462, AT5G09463, AT5G12350, AT5G12400, AT5G18130, AT5G22870,
AT5G23212, AT5G24230, AT5G26840, AT5G27490, AT5G27495, AT5G33280, AT5G37030, AT5G37473, AT5G38200, AT5G38270, AT5G38690, AT5G39865, AT5G42320, AT5G42530, AT5G42640, AT5G42690, AT5G43190, AT5G44572, AT5G44590, AT5G45220, AT5G46550, AT5G46560, AT5G47250, AT5G47260, AT5G49530,
AT5G50170, AT5G52070, AT5G52140, AT5G53490, AT5G55100, AT5G56570, AT5G58390, AT5G59770, AT5G60553, AT5G61470, AT5G64341, AT5G64342, AT5G64343, AT5G65340, AT5G67620, AtCDC48C, ATGA2OX3, ATPI4K ALPHA, ATSYP24, AUF2, BARS1, BBX26, BPM6, BSK6, BZIP60,
CAM6, CAT6, CDPK9, CGLD27, CIPK26, CIPK7, CMT3, CORI3, COW1, CSLB01, CVL1, CYCD6;1, CYCP4;3, CYP705A1, CYP705A33, CYP71A25, CYP78A8, CYP81D6, CYP90D1, CYP97B3, DOG1, DRB2, DREB2B, EDD1, EMB506,
EME1B, FSD2, FTIP1, FU, FUS9, GA20OX1, GATL5, GATL7, GH9B15, GSL03, GTG1, HA1, HA3, HAB1, HCS1, HVA22E, HYD1, ICK6, KAS III, KAT5, KCO6, KMS1, LCR28, LCR29, LCR50,
LCV2, LHCB2.1, LHCB2.3, LOS2, LPP2, LRB3, LSH9, MAN1, MAPKKK6, MBD13, MGDC, MIM, MKK7, ML2, MSBP1, MSR2, MSRA5, MSS1, MYB108, MYB77, NAC016, NAI2, NAPRT2, NEK6, NTL8,
OFP5, ORP1B, OZF2, PAP18, PHR2, PIRL8, PIT1, PKR2, PLL4, PLPB, PMM, PP5.2, PPI2, PUB39, PUM15, PUM4, PUX4, RGXT1, RNS1, ROT3, RRC1, SAC51, SAY1, SCPL27, SCRL19,
SCRL8, SDP6, SEC3B, SMG7, STS, SULTR2;1, SUVH5, SYP111, TDR1, THY-2, TPS8, TRM19, TRM33, UGT84B2, VPS11, WIP3, WRKY72, XCT, YUC9

Regulon: AT3G13350 binding targets
Family: ARID
Product: HMG (high mobility group) box protein with ARID/BRIGHT DNA-binding domain-containing protein
GEO sample: GSM1925145
